Organism: Mus musculus
Source: miEAA, GO Annotations indirect mature

microRNAs (44):
mmu-let-7b-5p, mmu-let-7e-5p, mmu-let-7i-5p, mmu-miR-1188-5p, mmu-miR-124-3p, mmu-miR-129-5p, mmu-miR-134-5p, mmu-miR-150-5p, mmu-miR-15a-5p, mmu-miR-17-5p, mmu-miR-181a-5p, mmu-miR-1843b-5p, mmu-miR-1897-5p, mmu-miR-1898, mmu-miR-1912-3p, mmu-miR-1934-5p, mmu-miR-1970, mmu-miR-1b-3p, mmu-miR-24-3p, mmu-miR-29a-3p, mmu-miR-29b-1-5p, mmu-miR-29b-3p, mmu-miR-3057-5p, mmu-miR-30e-5p, mmu-miR-324-3p,
mmu-miR-338-5p, mmu-miR-340-5p, mmu-miR-466f-3p, mmu-miR-466i-3p, mmu-miR-466q, mmu-miR-467f, mmu-miR-5101, mmu-miR-5110, mmu-miR-5127, mmu-miR-532-5p, mmu-miR-541-5p, mmu-miR-599, mmu-miR-669c-3p, mmu-miR-669f-3p, mmu-miR-6902-3p, mmu-miR-709, mmu-miR-8106, mmu-miR-877-5p, mmu-miR-9-5p

microRNA set: extracellular matrix structural constituent conferring tensile strength (GO:0030020)
